# decreased circulating phosphate level

Organism: Mus musculus
Source: Mouse Genome Informatics, Mammalian Phenotype annotations of single-gene genotypes

abnormally low concentrations of phosphates in the circulating blood

Genes whose perturbation gives this phenotype (112):
- Calcoco1 (calcium binding and coiled coil domain 1): Calcoco1<em1(IMPC)H>/Calcoco1<em1(IMPC)H>
- Slc5a2 (solute carrier family 5 (sodium/glucose cotransporter), member 2): Slc5a2<tm1Lex>/Slc5a2<tm1Lex> PMID:23149623
- Cyp27b1 (cytochrome P450, family 27, subfamily b, polypeptide 1): Cyp27b1<tm1Dgo>/Cyp27b1<tm1Dgo> PMID:11416220; Cyp27b1<tm1Star>/Cyp27b1<tm1Star> PMID:11416036; Cyp27b1<tm1b(EUCOMM)Hmgu>/Cyp27b1<tm1b(EUCOMM)Hmgu>
- Lypd6b (LY6/PLAUR domain containing 6B): Lypd6b<tm1b(KOMP)Wtsi>/Lypd6b<tm1b(KOMP)Wtsi>
- Trap1 (TNF receptor-associated protein 1): Trap1<em1(IMPC)Mbp>/Trap1<em1(IMPC)Mbp>
- Chd3 (chromodomain helicase DNA binding protein 3): Chd3<em1(IMPC)J>/Chd3<em1(IMPC)J>
- Gulo (gulonolactone (L-) oxidase): Gulo<sfx>/Gulo<sfx> PMID:11062347
- BPL002: BPL002/BPL002 PMID:22527485
- BPL012: BPL012/BPL012 PMID:22527485
- Exph5 (exophilin 5): Exph5<tm1b(EUCOMM)Wtsi>/Exph5<tm1b(EUCOMM)Wtsi>
- Enpp1 (ectonucleotide pyrophosphatase/phosphodiesterase 1): Enpp1<ttw>/Enpp1<ttw> PMID:9359030; Enpp1<asj>/Enpp1<asj> PMID:23798568; Enpp1<asj-2J>/Enpp1<asj-2J> PMID:25479107; 1 more
- BPL005: BPL005/BPL005 PMID:22527485
- Aftph (aftiphilin): Aftph<em1(IMPC)J>/Aftph<+>
- Srpx2 (sushi-repeat-containing protein, X-linked 2): Srpx2<em1(IMPC)Hmgu>/Srpx2<em1(IMPC)Hmgu>
- Vegfb (vascular endothelial growth factor B): Vegfb<tm1b(EUCOMM)Hmgu>/Vegfb<tm1b(EUCOMM)Hmgu>
- Aspn (asporin): Aspn<tm1b(EUCOMM)Hmgu>/Aspn<tm1b(EUCOMM)Hmgu>
- Fbxo10 (F-box protein 10): Fbxo10<tm1b(KOMP)Wtsi>/Fbxo10<tm1b(KOMP)Wtsi>
- Rpap3 (RNA polymerase II associated protein 3): Rpap3<em1(IMPC)Mbp>/Rpap3<+>
- Insyn2b (inhibitory synaptic factor family member 2B): Insyn2b<em1(IMPC)J>/Insyn2b<em1(IMPC)J>
- Mpig6b (megakaryocyte and platelet inhibitory receptor G6b): Mpig6b<tm1.1(KOMP)Vlcg>/Mpig6b<tm1.1(KOMP)Vlcg>
- Ascc3 (activating signal cointegrator 1 complex subunit 3): Ascc3<tm1a(EUCOMM)Hmgu>/Ascc3<+>
- Fads3 (fatty acid desaturase 3): Fads3<tm1b(EUCOMM)Hmgu>/Fads3<tm1b(EUCOMM)Hmgu>
- Rfc5 (replication factor C (activator 1) 5): Rfc5<em1(IMPC)J>/Rfc5<+>
- Drg2 (developmentally regulated GTP binding protein 2): Drg2<tm1a(EUCOMM)Wtsi>/Drg2<tm1a(EUCOMM)Wtsi>
- Slc20a2 (solute carrier family 20, member 2): Slc20a2<tm1a(EUCOMM)Wtsi>/Slc20a2<tm1a(EUCOMM)Wtsi> PMID:26660102
- Fgf23 (fibroblast growth factor 23): Fgf23<tm1.1Kew>/Fgf23<tm1.1Kew> PMID:22006328; Fgf23<tm1.1Kew>/Fgf23<+> PMID:22006328
- Mr1 (major histocompatibility complex, class I-related): Mr1<em1(IMPC)H>/Mr1<em1(IMPC)H>
- BPL013: BPL013/BPL013 PMID:22527485
- Svep1 (sushi, von Willebrand factor type A, EGF and pentraxin domain containing 1): Svep1<tm1b(EUCOMM)Hmgu>/Svep1<+>
- Jup (junction plakoglobin): Jup<tm1.1(KOMP)Vlcg>/Jup<+>
- Dmp1 (dentin matrix protein 1): Dmp1<tm1Mis>/Dmp1<tm1Mis> PMID:17033621; Dmp1<tm1.1(KOMP)Vlcg>/Dmp1<tm1.1(KOMP)Vlcg>
- BPL004: BPL004/BPL004 PMID:22527485
- Aoc1 (amine oxidase, copper-containing 1): Aoc1<tm1b(EUCOMM)Hmgu>/Aoc1<tm1b(EUCOMM)Hmgu>
- Csf1 (colony stimulating factor 1 (macrophage)): Csf1<op>/Csf1<op> PMID:1262696
- Frey1 (Frey regulator of sperm-oocyte fusion 1): Frey1<tm1.1(KOMP)Vlcg>/Frey1<tm1.1(KOMP)Vlcg>
- Fam20c (FAM20C, golgi associated secretory pathway kinase): Fam20c<tm1Lex>/Fam20c<tm1Lex> PMID:22732358
- Gena341: Gena341/Gena341 PMID:19505327
- Igk (immunoglobulin kappa chain complex): Igk<tm1.1Cog>/Igk<tm1.1Cog> PMID:16543471
- Traf6 (TNF receptor-associated factor 6): Traf6<tm1Mak>/Traf6<tm1Mak> PMID:10215628
- Fgb (fibrinogen beta chain): Fgb<tm1.1(KOMP)Vlcg>/Fgb<+>
- BPL008: BPL008/BPL008 PMID:22527485
- Surf4 (surfeit gene 4): Surf4<em1(IMPC)J>/Surf4<+>
- Atp6v1h (ATPase, H+ transporting, lysosomal V1 subunit H): Atp6v1h<em1Xhd>/Atp6v1h<+> PMID:27924156
- Cdkl2 (cyclin dependent kinase like 2): Cdkl2<tm1b(EUCOMM)Hmgu>/Cdkl2<tm1b(EUCOMM)Hmgu>
- mpc131H: mpc131H/mpc131H PMID:27534441
- Olig1 (oligodendrocyte transcription factor 1): Olig1<em2(IMPC)Ics>/Olig1<em2(IMPC)Ics>
- Gnas (GNAS complex locus): Gnas<tm2.1Lsw>/Gnas<+> PMID:15811946
- Trpm6 (transient receptor potential cation channel, subfamily M, member 6): Trpm6<tm1b(KOMP)Wtsi>/Trpm6<+>
- Adam29 (a disintegrin and metallopeptidase domain 29): Adam29<em1Otin>/Adam29<em1Otin> PMID:38966569
- BPL009: BPL009/BPL009 PMID:22527485
- Cc2d1b (coiled-coil and C2 domain containing 1B): Cc2d1b<tm1a(KOMP)Wtsi>/Cc2d1b<+>
- Nos3 (nitric oxide synthase 3, endothelial cell): Nos3<em1(IMPC)Mbp>/Nos3<em1(IMPC)Mbp>
- Cfb (complement factor B): Cfb<tm1.1(KOMP)Wtsi>/Cfb<tm1.1(KOMP)Wtsi>
- Prss2 (serine protease 2): Prss2<tm1.1(KOMP)Vlcg>/Prss2<tm1.1(KOMP)Vlcg>
- BPL014: BPL014/BPL014 PMID:22527485
- Nherf1 (NHERF family PDZ scaffold protein 1): Nherf1<tm1Geo>/Nherf1<tm1Geo> PMID:15591354
- Slc34a1 (solute carrier family 34 (sodium phosphate), member 1): Slc34a1<tm1Hten>/Slc34a1<tm1Hten> PMID:9560283; Slc34a1<tm1Hten>/Slc34a1<tm1Hten> PMID:19570882
- P3h3 (prolyl 3-hydroxylase 3): P3h3<tm1.1(KOMP)Vlcg>/P3h3<tm1.1(KOMP)Vlcg>
- Vdr (vitamin D (1,25-dihydroxyvitamin D3) receptor): Vdr<tm1Ska>/Vdr<tm1Ska> PMID:9241280; Vdr<tm1Tyam>/Vdr<tm1Tyam> PMID:15998839; Vdr<tm1Mbd>/Vdr<tm1Mbd> PMID:15976027; 2 more
- Rasa1 (RAS p21 protein activator 1): Rasa1<tm1b(EUCOMM)Hmgu>/Rasa1<+>
- Skor1 (SKI family transcriptional corepressor 1): Skor1<em1(IMPC)J>/Skor1<+>
- Ftsj1 (FtsJ RNA 2'-O-methyltransferase 1): Ftsj1<tm1b(EUCOMM)Wtsi>/Ftsj1<tm1b(EUCOMM)Wtsi>
- Gng12 (guanine nucleotide binding protein (G protein), gamma 12): Gng12<em1(IMPC)J>/Gng12<em1(IMPC)J>
- Hlcs (holocarboxylase synthetase (biotin- [propriony-Coenzyme A-carboxylase (ATP-hydrolysing)] ligase)): Hlcs<em1(IMPC)J>/Hlcs<+>
- Gcm2 (glial cells missing homolog 2): Gcm2<tm1Kry>/Gcm2<tm1Kry> PMID:10910362
- Gna11 (guanine nucleotide binding protein, alpha 11): Gna11<tm1a(EUCOMM)Wtsi>/Gna11<tm1a(EUCOMM)Wtsi>
- Alb (albumin): BPL001/BPL001 PMID:22527485
- Kcnk1 (potassium channel, subfamily K, member 1): Kcnk1<tm1.1Barh>/Kcnk1<tm1.1Barh> PMID:16025300
- BPL011: BPL011/BPL011 PMID:22527485
- Men1 (multiple endocrine neoplasia 1): Men1<tm1Rvt>/Men1<+> PMID:19620250
- Minar2 (membrane integral NOTCH2 associated receptor 2): Minar2<tm1b(KOMP)Wtsi>/Minar2<tm1b(KOMP)Wtsi>
- Fsd2 (fibronectin type III and SPRY domain containing 2): Fsd2<em1(IMPC)Mbp>/Fsd2<em1(IMPC)Mbp>
- BPL010: BPL010/BPL010 PMID:22527485
- Septin3 (septin 3): Septin3<tm1b(KOMP)Wtsi>/Septin3<+>
- Ly6g6d (lymphocyte antigen 6 family member G6D): Ly6g6d<tm1b(EUCOMM)Hmgu>/Ly6g6d<tm1b(EUCOMM)Hmgu>
- Slc34a2 (solute carrier family 34 (sodium phosphate), member 2): Slc34a2<tm1Sega>/Slc34a2<+> PMID:21816756
- Scube3 (signal peptide, CUB domain, EGF-like 3): Scube3<m1Mhda>/Scube3<m1Mhda> PMID:27815347
- SAP004: SAP004/SAP004 PMID:22527485
- Cyp17a1 (cytochrome P450, family 17, subfamily a, polypeptide 1): Cyp17a1<tm1b(EUCOMM)Wtsi>/Cyp17a1<tm1b(EUCOMM)Wtsi>
- Srek1 (splicing regulatory glutamine/lysine-rich protein 1): Srek1<em1(IMPC)J>/Srek1<+>
- Kics2 (KICSTOR subunit 2): Kics2<tm1b(KOMP)Wtsi>/Kics2<tm1b(KOMP)Wtsi>
- Jak1 (Janus kinase 1): Jak1<M1Mhda>/Jak1<M1Mhda> PMID:22527485; Jak1<M1Mhda>/Jak1<+> PMID:23791841
- Casr (calcium-sensing receptor): Casr<tm1Ces>/Casr<tm1Ces> PMID:11517179; Casr<BCH002>/Casr<BCH002> PMID:22527485
- Rnf166 (ring finger protein 166): Rnf166<em1(IMPC)J>/Rnf166<em1(IMPC)J>
- Actl6a (actin-like 6A): Actl6a<em1(IMPC)J>/Actl6a<+>
- Selenbp1 (selenium binding protein 1): Selenbp1<tm1b(KOMP)Wtsi>/Selenbp1<tm1b(KOMP)Wtsi>
- Vangl2 (VANGL planar cell polarity 2): Vangl2<em1(IMPC)Mbp>/Vangl2<+>
- Slc47a1 (solute carrier family 47, member 1): Slc47a1<tm1b(EUCOMM)Wtsi>/Slc47a1<tm1b(EUCOMM)Wtsi>
- Cyp2r1 (cytochrome P450, family 2, subfamily r, polypeptide 1): Cyp2r1<tm1(KOMP)Vlcg>/Cyp2r1<tm1(KOMP)Vlcg> PMID:24019477
- Dpp9 (dipeptidylpeptidase 9): Dpp9<tm1a(EUCOMM)Hmgu>/Dpp9<+>
- Micos13 (mitochondrial contact site and cristae organizing system subunit 13): Micos13<tm1.1(KOMP)Vlcg>/Micos13<+>
- BPL006: BPL006/BPL006 PMID:22527485
- Mtif3 (mitochondrial translational initiation factor 3): Mtif3<tm1b(EUCOMM)Wtsi>/Mtif3<+>
- Dytn (dystrotelin): Dytn<em1(IMPC)J>/Dytn<em1(IMPC)J>
- Sec31b (SEC31 homolog B, COPII coat complex component): Sec31b<em1(IMPC)J>/Sec31b<em1(IMPC)J>
- Raver2 (ribonucleoprotein, PTB-binding 2): Raver2<em1(IMPC)J>/Raver2<em1(IMPC)J>
- Nup62cl (nucleoporin 62 C-terminal like): Nup62cl<em1(IMPC)J>/Y
- Gy (gyro deletion region): Gy/Y PMID:3460077; Gy/Gy<+> PMID:3460077; Gy/Y PMID:8266820; 1 more
- Nsrp1 (nuclear speckle regulatory protein 1): Nsrp1<em1(IMPC)Mbp>/Nsrp1<+>
- Sema3e (sema domain, immunoglobulin domain (Ig), short basic domain, secreted, (semaphorin) 3E): Sema3e<em1(IMPC)H>/Sema3e<em1(IMPC)H>
- Cyp2ab1 (cytochrome P450, family 2, subfamily ab, polypeptide 1): Cyp2ab1<tm1b(KOMP)Wtsi>/Cyp2ab1<tm1b(KOMP)Wtsi>
- Pcmt1 (protein-L-isoaspartate (D-aspartate) O-methyltransferase 1): Pcmt1<tm1Shs>/Pcmt1<tm1Shs> PMID:9482793
- Umod (uromodulin): Umod<Urehd1>/Umod<+> PMID:23748428
- Prkab1 (protein kinase, AMP-activated, beta 1 non-catalytic subunit): Prkab1<tm1b(KOMP)Wtsi>/Prkab1<+>
- Cyp27a1 (cytochrome P450, family 27, subfamily a, polypeptide 1): Cyp27a1<tm1Elt>/Cyp27a1<tm1Elt> PMID:24019477
- BPL003: BPL003/BPL003 PMID:22527485
- Syt7 (synaptotagmin VII): Syt7<em2(IMPC)H>/Syt7<em2(IMPC)H>
- Arhgap23 (Rho GTPase activating protein 23): Arhgap23<tm1b(EUCOMM)Wtsi>/Arhgap23<tm1b(EUCOMM)Wtsi>
- BPL007: BPL007/BPL007 PMID:22527485
- Trpv5 (transient receptor potential cation channel, subfamily V, member 5): Trpv5<Hcalc1>/Trpv5<Hcalc1> PMID:23383183
- Timm17b (translocase of inner mitochondrial membrane 17b): Timm17b<em1(IMPC)J>/Y
- Phex (phosphate regulating endopeptidase homolog, X-linked): Phex<Hyp>/Y PMID:16449303; Phex<Hyp>/Y PMID:14751570; Phex<Hyp>/Phex<+> PMID:14751570; 19 more

Identifier: MP:0000198
Synonyms: hypophosphataemia; hypophosphatemia; reduced circulating phospate level
Parent terms: is a abnormal circulating phosphate level; is a decreased phosphate level; is a decreased circulating mineral level
